FAH
Homo sapiens, miEAA, miRTarBase mature

microRNAs (4):
- hsa-miR-24-3p
- hsa-miR-34a-5p
- hsa-miR-375-3p
- hsa-miR-93-5p
